AHCY (Homo sapiens): relations recorded in curated interaction databases

AHCY interacts with AAGAB (IntAct) [PMID 28877994]; AAK1 (IntAct) [PMID 28877994]; AAR2 (BioGRID) [PMID 28515276]; AASDHPPT (IntAct) [PMID 28877994]; ABLIM1 (IntAct) [PMID 28877994]; ACAA1 (IntAct) [PMID 28877994]; ACAT1 (IntAct) [PMID 28877994]; ACAT2 (BioGRID) [PMID 22863883]; ACE2 (BioGRID) [PMID 36057605]; ACLY (IntAct) [PMID 28877994]; ACTB (BioGRID) [PMID 35831314]; ACTC1 (IntAct) [PMID 28877994]; ACTG1 (IntAct) [PMID 28877994]; ACTL8 (IntAct) [PMID 28877994]; ACTN1 (IntAct) [PMID 28877994]; ACTN4 (IntAct/BioGRID) [PMID 24981860, 28877994]; ACTR1A (IntAct) [PMID 28877994]; ACTR2 (IntAct) [PMID 28877994]; ACTR3 (IntAct) [PMID 28877994]; ADA (IntAct) [PMID 28877994]; ADD1 (IntAct) [PMID 28877994]; ADD3 (IntAct) [PMID 28877994]; ADRM1 (IntAct/BioGRID) [PMID 28877994, 35831314]; ADSL (BioGRID) [PMID 35831314]; AGO2 (IntAct) [PMID 28877994].
AHCY interacts with AGR2 (BioGRID) [PMID 30575818, 31436131]; AHCYL1 (IntAct/BioGRID) [PMID 26186194, 28514442, 33961781]; AHCYL2 (BioGRID) [PMID 33961781]; AHNAK (IntAct/BioGRID) [PMID 28877994, 35831314]; AHSA1 (IntAct) [PMID 28877994]; AIMP1 (IntAct/BioGRID) [PMID 28877994, 35831314]; AIMP2 (IntAct/BioGRID) [PMID 28877994, 35546148]; ALDH4A1 (BioGRID) [PMID 26344197]; ALDOA (IntAct) [PMID 28877994]; ALPG (IntAct) [PMID 28877994]; ALPI (IntAct) [PMID 28877994]; ANKRD40 (IntAct/BioGRID) [PMID 25416956, 25910212, 26186194, 28514442, 31515488, 33961781 and 1 more]; ANXA2 (IntAct/BioGRID) [PMID 28877994, 35831314]; ANXA7 (IntAct) [PMID 28877994]; AP1B1 (IntAct) [PMID 28877994]; AP1G1 (IntAct) [PMID 28877994]; AP1M1 (IntAct) [PMID 28877994]; AP1M2 (IntAct) [PMID 28877994]; AP2A1 (IntAct) [PMID 28877994]; AP2A2 (IntAct) [PMID 28877994]; AP2B1 (IntAct) [PMID 28877994]; AP2M1 (IntAct) [PMID 28877994]; APOBEC3F (IntAct) [PMID 28877994]; APOE (IntAct) [PMID 28877994]; APPBP2 (IntAct/BioGRID) [PMID 25416956].
AHCY interacts with ARCN1 (BioGRID) [PMID 35831314]; ARFGAP1 (IntAct) [PMID 28877994]; ARPC1A (IntAct) [PMID 28877994]; ARPC1B (IntAct) [PMID 28877994]; ARPC2 (IntAct) [PMID 28877994]; ASB16 (BioGRID) [PMID 24337577]; ASH2L (IntAct) [PMID 28877994]; ASXL2 (BioGRID) [PMID 36180891]; ASXL3 (BioGRID) [PMID 36180891]; ATF1 (BioGRID) [PMID 25192599]; ATF2 (IntAct/BioGRID) [PMID 22304920]; ATG16L1 (BioGRID) [PMID 30196744, 37689310]; ATIC (BioGRID) [PMID 22863883]; ATP1A1 (IntAct) [PMID 28877994]; ATP1B3 (IntAct) [PMID 28877994]; ATP5F1A (BioGRID) [PMID 35831314]; ATP6AP1 (IntAct) [PMID 28877994]; ATP6V0A1 (IntAct) [PMID 28877994]; ATP6V0D1 (IntAct) [PMID 28877994]; ATP6V1A (IntAct/BioGRID) [PMID 22939629, 28877994]; ATP6V1C1 (IntAct) [PMID 28877994]; ATXN2L (IntAct) [PMID 28877994]; ATXN3 (BioGRID) [PMID 30455355]; AURKA (IntAct) [PMID 28877994]; BAG5 (IntAct) [PMID 28877994].
AHCY interacts with BAP1 (BioGRID) [PMID 35446349]; BASP1 (IntAct) [PMID 28877994]; BCAR3 (IntAct) [PMID 17353931]; BIN1 (IntAct) [PMID 28877994]; BIRC3 (BioGRID) [PMID 30948266]; BLVRA (BioGRID) [PMID 35831314]; BMP2K (IntAct) [PMID 28877994]; BOD1L1 (IntAct) [PMID 28877994]; BRCA1 (BioGRID) [PMID 26831064]; BST2 (IntAct) [PMID 28877994]; BUB3 (IntAct) [PMID 28877994]; BZW1 (IntAct) [PMID 28877994]; C10orf88 (IntAct) [PMID 28877994]; C1QBP (IntAct) [PMID 28877994]; C1orf198 (IntAct) [PMID 28877994]; C1orf35 (IntAct) [PMID 28877994]; C1orf50 (IntAct/BioGRID) [PMID 21516116, 25416956, 25910212, 26186194, 28514442, 31515488 and 3 more]; CADM1 (IntAct) [PMID 28877994]; CALCOCO1 (IntAct) [PMID 28877994]; CALCOCO2 (IntAct) [PMID 28877994]; CALD1 (IntAct) [PMID 28877994]; CALR (IntAct) [PMID 28877994]; CAND1 (IntAct/BioGRID) [PMID 21145461]; CAPRIN1 (IntAct) [PMID 28877994]; CAPZA1 (IntAct) [PMID 28877994].
AHCY interacts with CAPZA2 (IntAct) [PMID 28877994]; CAPZB (BioGRID) [PMID 22863883, 35831314]; CARS1 (BioGRID) [PMID 35831314]; CASK (IntAct) [PMID 28877994]; CCAR2 (IntAct) [PMID 28877994]; CCDC6 (BioGRID) [PMID 35831314]; CCNF (BioGRID) [PMID 36114006]; CCNY (IntAct) [PMID 28877994]; CCT3 (IntAct/BioGRID) [PMID 28877994, 35831314]; CCT5 (IntAct/BioGRID) [PMID 28877994, 35831314]; CCT6A (IntAct) [PMID 28877994]; CCT8 (IntAct/BioGRID) [PMID 28877994, 35831314]; CD2AP (IntAct) [PMID 28877994]; CD55 (IntAct) [PMID 28877994]; CDCA3 (IntAct) [PMID 28877994]; CDH1 (IntAct) [PMID 28877994]; CDK2 (BioGRID) [PMID 21319273]; CEBPA (IntAct) [PMID 28877994]; CEP104 (IntAct/BioGRID) [PMID 26638075]; CEP290 (IntAct/BioGRID) [PMID 26638075]; CFL1 (IntAct) [PMID 28877994]; CFTR (IntAct/BioGRID) [PMID 26618866, 29924966, 36012204]; CGN (IntAct) [PMID 28877994]; CHMP4B (IntAct) [PMID 28877994]; CHORDC1 (IntAct) [PMID 28877994].
AHCY interacts with CIAO1 (IntAct) [PMID 28877994]; CIAPIN1 (IntAct) [PMID 28877994]; CKAP4 (IntAct) [PMID 28877994]; CKB (IntAct) [PMID 28877994]; CLDND1 (IntAct) [PMID 28877994]; CLINT1 (IntAct) [PMID 28877994]; CLNS1A (IntAct) [PMID 28877994]; CLTA (IntAct) [PMID 28877994]; CLTB (IntAct) [PMID 28877994]; CLTC (IntAct) [PMID 28877994]; CLU (IntAct) [PMID 28877994]; CMAS (IntAct) [PMID 28877994]; CNBP (BioGRID) [PMID 35831314]; CNN2 (IntAct) [PMID 28877994]; CNN3 (IntAct) [PMID 28877994]; CNP (IntAct) [PMID 28877994]; CNTN4 (IntAct) [PMID 28877994]; COBL (IntAct) [PMID 28877994]; COBLL1 (IntAct) [PMID 28877994]; COPG1 (IntAct) [PMID 28877994]; COPS3 (IntAct) [PMID 28877994]; COPS4 (IntAct) [PMID 28877994]; COPS5 (IntAct/BioGRID) [PMID 21145461]; CORO1B (IntAct) [PMID 28877994]; CORO1C (IntAct) [PMID 28877994].
AHCY interacts with CPNE1 (IntAct) [PMID 28877994]; CPSF3 (IntAct) [PMID 28877994]; CRACD (IntAct) [PMID 28877994]; CRKL (IntAct) [PMID 28877994]; CSNK1A1 (IntAct) [PMID 28877994]; CSNK1D (IntAct) [PMID 28877994]; CSNK1G3 (IntAct) [PMID 28877994]; CSNK2A1 (IntAct) [PMID 28877994]; CTNNA1 (IntAct/BioGRID) [PMID 28877994, 35831314]; CTNNB1 (IntAct/BioGRID) [PMID 27684187, 28877994]; CTNND1 (IntAct) [PMID 28877994]; CTSB (BioGRID) [PMID 35831314]; CTTN (IntAct) [PMID 28877994]; CUL1 (IntAct/BioGRID) [PMID 21145461]; CUL3 (IntAct/BioGRID) [PMID 21145461, 35831314]; CUL4B (IntAct/BioGRID) [PMID 21145461]; CUL7 (BioGRID) [PMID 24711643]; CXADR (IntAct) [PMID 28877994]; CXXC1 (IntAct) [PMID 28877994]; CYLD (BioGRID) [PMID 31067453]; DAB2 (IntAct/BioGRID) [PMID 22323290, 28877994]; DARS1 (BioGRID) [PMID 35831314]; DBN1 (IntAct) [PMID 28877994]; DCAF7 (IntAct) [PMID 28877994]; DCP1A (IntAct) [PMID 28877994].
AHCY interacts with DCP1B (IntAct) [PMID 28877994]; DCUN1D3 (IntAct) [PMID 28877994]; DDRGK1 (BioGRID) [PMID 32807901]; DDX1 (IntAct) [PMID 28877994]; DDX17 (IntAct) [PMID 28877994]; DDX20 (IntAct) [PMID 28877994]; DDX21 (IntAct) [PMID 28877994]; DDX3X (IntAct) [PMID 28877994]; DDX41 (IntAct) [PMID 28877994]; DDX42 (IntAct) [PMID 28877994]; DDX5 (IntAct/BioGRID) [PMID 28877994, 35831314]; DDX6 (IntAct) [PMID 28877994]; DENND1A (IntAct) [PMID 28877994]; DERL1 (BioGRID) [PMID 28137758]; DHCR7 (IntAct) [PMID 28877994]; DHPS (IntAct) [PMID 28877994]; DHX15 (IntAct/BioGRID) [PMID 22863883, 28877994, 35831314]; DICER1 (IntAct) [PMID 28877994]; DLG1 (IntAct) [PMID 28877994]; DLST (IntAct) [PMID 28877994]; DNAJA1 (IntAct) [PMID 28877994]; DNAJA2 (IntAct) [PMID 28877994]; DNAJA3 (IntAct) [PMID 28877994]; DNAJB1 (IntAct) [PMID 28877994]; DNAJB11 (IntAct) [PMID 28877994].
AHCY interacts with DNAJB12 (IntAct) [PMID 28877994]; DNAJB2 (IntAct) [PMID 28877994]; DNM1L (IntAct/BioGRID) [PMID 29128334]; DNMBP (IntAct) [PMID 28877994]; DPP4 (IntAct) [PMID 28877994]; DRG1 (IntAct) [PMID 28877994]; DSG2 (IntAct) [PMID 28877994]; DSP (IntAct) [PMID 28877994]; DYRK1A (BioGRID) [PMID 30773093]; E2F4 (BioGRID) [PMID 35253629]; EDC3 (IntAct) [PMID 28877994]; EDC4 (IntAct) [PMID 28877994]; EEF1A1 (IntAct) [PMID 28877994]; EEF1A2 (BioGRID) [PMID 22863883]; EEF1D (IntAct) [PMID 28877994]; EEF1G (IntAct) [PMID 28877994]; EEF2 (IntAct) [PMID 28877994]; EFTUD2 (BioGRID) [PMID 28515276]; EHD1 (IntAct) [PMID 28877994]; EIF1B (IntAct) [PMID 17353931]; EIF2S1 (IntAct) [PMID 28877994]; EIF3A (IntAct) [PMID 28877994]; EIF3B (IntAct) [PMID 28877994]; EIF3D (IntAct) [PMID 28877994]; EIF3G (IntAct) [PMID 28877994].
AHCY interacts with EIF3H (IntAct) [PMID 28877994]; EIF3I (IntAct) [PMID 28877994]; EIF3J (IntAct) [PMID 28877994]; EIF3M (IntAct) [PMID 28877994]; EIF4A1 (IntAct) [PMID 28877994]; EIF4A3 (IntAct) [PMID 28877994]; EIF4B (IntAct/BioGRID) [PMID 28877994, 35831314]; EIF4E (BioGRID) [PMID 35831314]; EIF4ENIF1 (IntAct) [PMID 28877994]; EIF4G1 (BioGRID) [PMID 35831314]; ELAVL1 (IntAct) [PMID 28877994]; ELOB (BioGRID) [PMID 35831314]; EMC2 (BioGRID) [PMID 27342126]; EMD (IntAct) [PMID 28877994]; EML4 (IntAct) [PMID 28877994]; EMP2 (IntAct) [PMID 28877994]; ENO2 (BioGRID) [PMID 35271311]; EP300 (BioGRID) [PMID 30110629]; EPB41L1 (IntAct) [PMID 28877994]; EPB41L2 (IntAct) [PMID 28877994]; EPB41L5 (IntAct/BioGRID) [PMID 28877994, 33961781]; EPCAM (IntAct) [PMID 28877994]; EPN1 (IntAct) [PMID 28877994]; EPN3 (IntAct) [PMID 28877994]; EPRS1 (IntAct) [PMID 28877994].
AHCY interacts with EPS15 (IntAct) [PMID 28877994]; EPS15L1 (IntAct) [PMID 28877994]; EPS8L2 (IntAct) [PMID 28877994]; EPSTI1 (IntAct) [PMID 28877994]; ERAL1 (IntAct) [PMID 28877994]; ERLIN1 (IntAct) [PMID 28877994]; ERLIN2 (IntAct/BioGRID) [PMID 28877994, 35271311]; ERO1A (BioGRID) [PMID 35831314]; ERP44 (IntAct/BioGRID) [PMID 24981860, 28877994]; EVC2 (IntAct/BioGRID) [PMID 26638075]; EWSR1 (BioGRID) [PMID 24999758]; EXOSC7 (IntAct) [PMID 28877994]; EXOSC8 (IntAct) [PMID 28877994]; EZH2 (BioGRID) [PMID 36517590]; EZR (IntAct) [PMID 28877994]; FAM221A (IntAct) [PMID 28877994]; FANCD2 (BioGRID) [PMID 31180492]; FARP1 (IntAct) [PMID 28877994]; FASN (IntAct/BioGRID) [PMID 28877994, 35831314]; FBP1 (BioGRID) [PMID 32041737]; FBXO22 (IntAct) [PMID 28877994]; FBXO6 (BioGRID) [PMID 22268729]; FCHO2 (IntAct) [PMID 28877994]; FDFT1 (IntAct) [PMID 28877994]; FDPS (BioGRID) [PMID 35831314].
AHCY interacts with FGD5 (BioGRID) [PMID 33762435]; FH (IntAct/BioGRID) [PMID 22863883, 28877994]; FLII (IntAct) [PMID 28877994]; FLNA (IntAct/BioGRID) [PMID 28877994, 35831314]; FLNC (BioGRID) [PMID 35831314]; FLOT1 (IntAct) [PMID 28877994]; FLOT2 (IntAct) [PMID 28877994]; FMNL2 (IntAct) [PMID 28877994]; FMR1 (IntAct) [PMID 28877994]; FN3K (IntAct) [PMID 28877994]; FNDC3A (BioGRID) [PMID 32963011]; FOLR1 (IntAct) [PMID 28877994]; FOS (IntAct/BioGRID) [PMID 25609649]; FOXC1 (BioGRID) [PMID 34551306]; FOXK1 (IntAct/BioGRID) [PMID 25609649]; FUS (IntAct/BioGRID) [PMID 25192599, 28877994]; FXR1 (IntAct/BioGRID) [PMID 21653829, 28877994]; G3BP1 (IntAct) [PMID 28877994]; G3BP2 (IntAct) [PMID 28877994]; GABARAP (IntAct) [PMID 20562859]; GABARAPL1 (IntAct) [PMID 20562859]; GABARAPL2 (BioGRID) [PMID 29149599]; GAK (IntAct/BioGRID) [PMID 28877994, 35271311]; GANAB (IntAct) [PMID 28877994]; GAPDH (IntAct/BioGRID) [PMID 28877994, 35831314].
AHCY interacts with GART (BioGRID) [PMID 35831314]; GDI2 (IntAct) [PMID 28877994]; GEMIN2 (IntAct) [PMID 28877994]; GEMIN4 (IntAct) [PMID 28877994]; GEMIN5 (IntAct) [PMID 28877994]; GEMIN8 (IntAct) [PMID 28877994]; GET4 (BioGRID) [PMID 35831314]; GFRA1 (BioGRID) [PMID 35831314]; GGH (IntAct) [PMID 28877994]; GIPC1 (IntAct) [PMID 28877994]; GJA1 (IntAct) [PMID 28877994]; GLDC (IntAct) [PMID 28877994]; GLG1 (IntAct) [PMID 28877994]; GLRX3 (IntAct) [PMID 28877994]; GLUL (BioGRID) [PMID 35831314]; GMPS (BioGRID) [PMID 22939629, 35831314]; GNA11 (IntAct) [PMID 28877994]; GNA13 (IntAct) [PMID 28877994]; GNAI2 (IntAct) [PMID 28877994]; GNAI3 (IntAct) [PMID 28877994]; GNAQ (IntAct) [PMID 28877994]; GNAS (IntAct) [PMID 28877994]; GNB1 (IntAct) [PMID 28877994]; GNB2 (IntAct) [PMID 28877994]; GNPDA1 (IntAct) [PMID 28877994].
AHCY interacts with GPC1 (IntAct/BioGRID) [PMID 27576135, 28877994]; GPC3 (IntAct) [PMID 28877994]; GPRC5A (IntAct) [PMID 28877994]; GPRC5C (IntAct) [PMID 28877994]; GPT2 (BioGRID) [PMID 26344197]; GSN (IntAct) [PMID 28877994]; GTF2I (IntAct/BioGRID) [PMID 28877994, 35831314]; GULP1 (IntAct) [PMID 28877994]; H1-2 (IntAct) [PMID 28877994]; H1-5 (IntAct) [PMID 28877994]; H2AZ2 (BioGRID) [PMID 22863883]; HADHA (IntAct) [PMID 28877994]; HADHB (IntAct) [PMID 28877994]; HCFC1 (IntAct) [PMID 28877994]; HDAC5 (BioGRID) [PMID 21081666]; HDAC6 (BioGRID) [PMID 35676659]; HDGF (BioGRID) [PMID 22863883, 35831314]; HDLBP (IntAct/BioGRID) [PMID 28877994, 36244648]; HECW2 (BioGRID) [PMID 24163370]; HELZ (IntAct) [PMID 28877994]; HEXA (BioGRID) [PMID 22863883]; HEXIM1 (BioGRID) [PMID 29845934]; HIP1 (IntAct) [PMID 28877994]; HK1 (BioGRID) [PMID 22863883]; HLA-A (IntAct) [PMID 28877994].
AHCY interacts with HLA-B (IntAct/BioGRID) [PMID 17353931]; HNRNPA0 (IntAct) [PMID 28877994]; HNRNPA1 (IntAct) [PMID 28877994]; HNRNPA2B1 (IntAct) [PMID 28877994]; HNRNPA3 (IntAct) [PMID 28877994]; HNRNPAB (IntAct) [PMID 28877994]; HNRNPC (IntAct) [PMID 28877994]; HNRNPD (IntAct) [PMID 28877994]; HNRNPDL (IntAct/BioGRID) [PMID 28877994, 35831314]; HNRNPF (IntAct) [PMID 28877994]; HNRNPH1 (BioGRID) [PMID 35831314]; HNRNPH3 (IntAct) [PMID 28877994]; HNRNPK (IntAct/BioGRID) [PMID 28877994, 35831314]; HNRNPL (IntAct) [PMID 28877994]; HNRNPM (IntAct) [PMID 28877994]; HNRNPU (BioGRID) [PMID 35831314]; HSCB (IntAct/BioGRID) [PMID 24606901, 28380382]; HSD17B4 (IntAct) [PMID 28877994]; HSDL2 (IntAct) [PMID 28877994]; HSF1 (BioGRID) [PMID 36339263]; HSP90AA1 (IntAct) [PMID 28877994]; HSP90AB1 (IntAct) [PMID 28877994]; HSP90B1 (IntAct) [PMID 28877994]; HSPA13 (IntAct) [PMID 35914814]; HSPA1A (IntAct/BioGRID) [PMID 28877994, 32687490].
AHCY interacts with HSPA1B (IntAct/BioGRID) [PMID 28877994, 32687490]; HSPA5 (IntAct) [PMID 28877994]; HSPA7 (BioGRID) [PMID 32687490]; HSPA8 (IntAct/BioGRID) [PMID 28877994, 32687490]; HSPA9 (IntAct) [PMID 28877994]; HSPB1 (BioGRID) [PMID 26344197]; HSPBP1 (IntAct) [PMID 28877994]; HSPD1 (IntAct) [PMID 28877994]; HSPH1 (IntAct) [PMID 28877994]; HUWE1 (BioGRID) [PMID 25147182]; HYCC1 (IntAct) [PMID 28877994]; IARS1 (IntAct/BioGRID) [PMID 28877994, 35831314]; IDE (BioGRID) [PMID 35831314]; IDH1 (IntAct) [PMID 28877994]; IGF2BP1 (IntAct) [PMID 28877994]; IGF2BP2 (IntAct) [PMID 28877994]; IGF2BP3 (IntAct) [PMID 28877994]; ILF2 (IntAct) [PMID 28877994]; INPP5A (IntAct) [PMID 28877994]; INPPL1 (BioGRID) [PMID 35271311]; INSR (BioGRID) [PMID 35384245]; IPO5 (BioGRID) [PMID 35831314]; IQGAP1 (IntAct) [PMID 28877994]; ITFG1 (BioGRID) [PMID 25437307]; ITM2B (IntAct) [PMID 28877994].
AHCY interacts with JUN (IntAct) [PMID 25609649]; JUP (IntAct/BioGRID) [PMID 27684187, 28877994]; KAT6A (BioGRID) [PMID 36180891]; KBTBD4 (BioGRID) [PMID 33417871]; KCTD3 (IntAct) [PMID 28877994]; KDM4C (IntAct/BioGRID) [PMID 24981860]; KHDRBS1 (IntAct/BioGRID) [PMID 28877994, 35831314]; KHSRP (IntAct) [PMID 28877994]; KIF5B (IntAct) [PMID 28877994]; KIN (IntAct) [PMID 28877994]; KPNA1 (IntAct) [PMID 28877994]; KPNA3 (IntAct) [PMID 28877994]; KPNB1 (IntAct) [PMID 28877994]; L3MBTL4 (IntAct/BioGRID) [PMID 24981860]; LACTB (IntAct) [PMID 28877994]; LAD1 (IntAct) [PMID 28877994]; LARP1 (IntAct) [PMID 28877994]; LARS1 (BioGRID) [PMID 35831314]; LASP1 (IntAct) [PMID 28877994]; LDHA (IntAct) [PMID 28877994]; LDHB (IntAct/BioGRID) [PMID 26344197, 28877994]; LGALS3 (BioGRID) [PMID 24755837]; LGALS8 (IntAct) [PMID 28877994]; LGALS9 (BioGRID) [PMID 31995728]; LIMA1 (IntAct) [PMID 28877994].
AHCY interacts with LIMCH1 (IntAct) [PMID 28877994]; LMNA (IntAct/BioGRID) [PMID 28877994, 35831314]; LMNB1 (IntAct) [PMID 28877994]; LMO7 (IntAct) [PMID 28877994]; LOXL2 (BioGRID) [PMID 31409639]; LRPAP1 (IntAct) [PMID 28877994]; LRPPRC (IntAct) [PMID 28877994]; LRRC59 (IntAct) [PMID 28877994]; LRRK2 (IntAct) [PMID 31046837]; LSM11 (IntAct) [PMID 28877994]; LSM14A (IntAct) [PMID 28877994]; LUZP1 (IntAct) [PMID 28877994]; MAGEL2 (BioGRID) [PMID 34265304]; MALSU1 (IntAct) [PMID 28877994]; MAP1LC3A (IntAct) [PMID 20562859]; MAP1LC3B (IntAct/BioGRID) [PMID 20562859, 29149599]; MAP2K1 (BioGRID) [PMID 35831314]; MAP2K2 (IntAct/BioGRID) [PMID 32707033]; MAP3K7 (IntAct/BioGRID) [PMID 32707033]; MAP4 (IntAct) [PMID 28877994]; MAP7D2 (IntAct) [PMID 28877994]; MAPK1 (IntAct) [PMID 28877994]; MAPK13 (IntAct) [PMID 19135240]; MAPK14 (IntAct) [PMID 28877994]; MAPT (IntAct) [PMID 35063084].
AHCY interacts with MARCKS (IntAct) [PMID 28877994]; MARCKSL1 (IntAct) [PMID 28877994]; MARS1 (BioGRID) [PMID 35831314]; MAT2B (BioGRID) [PMID 35831314]; MATR3 (IntAct) [PMID 28877994]; MC1R (BioGRID) [PMID 22863883]; MCC (IntAct) [PMID 17353931]; MCM2 (BioGRID) [PMID 25963833]; MCM3 (IntAct) [PMID 28877994]; MCM5 (IntAct) [PMID 28877994]; MDH1 (IntAct) [PMID 28877994]; MDH2 (IntAct) [PMID 28877994]; MED4 (IntAct) [PMID 28877994]; MFGE8 (IntAct) [PMID 28877994]; MICALL1 (IntAct) [PMID 28877994]; MISP (IntAct) [PMID 28877994]; MOB3C (BioGRID) [PMID 37536630]; MOCOS (IntAct) [PMID 28877994]; MOV10 (IntAct) [PMID 28877994]; MPRIP (IntAct) [PMID 28877994]; MSI2 (IntAct) [PMID 28877994]; MSN (BioGRID) [PMID 22863883]; MTHFD1 (BioGRID) [PMID 35831314]; MTUS1 (IntAct) [PMID 28877994]; MTUS2 (IntAct) [PMID 28877994].
AHCY interacts with MVP (IntAct) [PMID 28877994]; MYC (BioGRID) [PMID 29467282]; MYCN (BioGRID) [PMID 35013218]; MYH9 (IntAct) [PMID 28877994]; MYL12B (IntAct) [PMID 28877994]; MYL6 (IntAct) [PMID 28877994]; MYO18A (IntAct) [PMID 28877994]; MYO1B (IntAct) [PMID 28877994]; MYO1D (IntAct) [PMID 28877994]; MYO6 (IntAct/BioGRID) [PMID 28877994, 29467281]; MYOF (IntAct) [PMID 28877994]; NAA40 (BioGRID) [PMID 33916271]; NACA (IntAct) [PMID 28877994]; NAGK (IntAct) [PMID 28877994]; NAP1L1 (IntAct) [PMID 28877994]; NAPA (IntAct) [PMID 28877994]; NAPG (IntAct) [PMID 28877994]; NBR1 (BioGRID) [PMID 33545068]; NCBP1 (IntAct) [PMID 28877994]; NCL (IntAct) [PMID 28877994]; NDE1 (IntAct) [PMID 28877994]; NDN (IntAct/BioGRID) [PMID 32529326]; NDUFS2 (IntAct) [PMID 28877994]; NECAP1 (IntAct) [PMID 28877994]; NEDD8 (IntAct/BioGRID) [PMID 21145461].
AHCY interacts with NHERF2 (IntAct) [PMID 28877994]; NHLRC2 (BioGRID) [PMID 31594818]; NIN (IntAct/BioGRID) [PMID 26638075]; NME1 (BioGRID) [PMID 35831314]; NME2 (BioGRID) [PMID 26344197]; NPM1 (IntAct) [PMID 28877994]; NSF (IntAct) [PMID 28877994]; NSFL1C (BioGRID) [PMID 22863883]; NSUN2 (BioGRID) [PMID 35831314]; NTRK1 (BioGRID) [PMID 25921289]; NUCKS1 (BioGRID) [PMID 35831314]; NUDC (IntAct/BioGRID) [PMID 28877994, 35831314]; NUFIP2 (IntAct) [PMID 28877994]; NUMB (IntAct) [PMID 28877994]; NWD1 (IntAct) [PMID 28877994]; OAS1 (IntAct) [PMID 28877994]; OAT (IntAct) [PMID 28877994]; OCLN (IntAct) [PMID 28877994]; OCRL (IntAct) [PMID 28877994]; OGFOD1 (BioGRID) [PMID 22863883]; OGT (IntAct) [PMID 28877994]; OLA1 (IntAct) [PMID 28877994]; OSBPL8 (IntAct) [PMID 28877994]; OTUB1 (BioGRID) [PMID 35831314]; P4HB (IntAct) [PMID 28877994].
AHCY interacts with PA2G4 (IntAct) [PMID 28877994]; PABPC1 (IntAct) [PMID 28877994]; PACSIN2 (IntAct) [PMID 28877994]; PAGE4 (BioGRID) [PMID 32698014]; PAICS (IntAct) [PMID 28877994]; PAK2 (IntAct) [PMID 17353931]; PALM (IntAct) [PMID 28877994]; PALM2AKAP2 (IntAct) [PMID 28877994]; PALM3 (IntAct) [PMID 28877994]; PALS1 (IntAct) [PMID 28877994]; PAPSS1 (BioGRID) [PMID 22863883]; PAPSS2 (BioGRID) [PMID 35831314]; PATL1 (IntAct) [PMID 28877994]; PAWR (IntAct/BioGRID) [PMID 28877994, 35831314]; PBXIP1 (IntAct) [PMID 28877994]; PCBP1 (IntAct) [PMID 28877994]; PCBP2 (IntAct) [PMID 28877994]; PCNA (IntAct) [PMID 28877994]; PCYT1A (IntAct) [PMID 28877994]; PDHA1 (IntAct) [PMID 28877994]; PDLIM1 (IntAct) [PMID 28877994]; PDLIM2 (IntAct) [PMID 28877994]; PEPD (BioGRID) [PMID 35831314]; PGD (IntAct) [PMID 28877994]; PGK1 (IntAct) [PMID 28877994].
AHCY interacts with PHB2 (IntAct) [PMID 28877994]; PHGDH (IntAct) [PMID 28877994]; PICALM (IntAct) [PMID 28877994]; PIH1D1 (BioGRID) [PMID 28515276]; PIK3C2A (IntAct) [PMID 28877994]; PINK1 (BioGRID) [PMID 31300519]; PINX1 (IntAct/BioGRID) [PMID 17353931]; PLBD1 (IntAct) [PMID 28877994]; PLEC (BioGRID) [PMID 35831314]; PLEKHA4 (BioGRID) [PMID 31091453]; PLEKHA7 (IntAct) [PMID 28877994]; PLEKHG3 (IntAct) [PMID 28877994]; PLIN3 (IntAct) [PMID 28877994]; PLS1 (IntAct) [PMID 28877994]; PLS3 (IntAct) [PMID 28877994]; PML (BioGRID) [PMID 34795231]; PNN (IntAct) [PMID 28877994]; POLDIP2 (IntAct) [PMID 28877994]; PON2 (IntAct) [PMID 28877994]; POT1 (IntAct/BioGRID) [PMID 21044950]; POTEE (IntAct) [PMID 28877994]; PPA1 (IntAct) [PMID 28877994]; PPL (IntAct) [PMID 28877994]; PPME1 (IntAct) [PMID 28877994]; PPP1CA (IntAct) [PMID 28877994].
AHCY interacts with PPP1CB (IntAct) [PMID 28877994]; PPP1R12A (IntAct/BioGRID) [PMID 28877994, 35831314]; PPP1R9B (IntAct) [PMID 28877994]; PPP2CB (IntAct) [PMID 28877994]; PPP2R1A (IntAct/BioGRID) [PMID 28877994, 35831314]; PRDX1 (BioGRID) [PMID 35831314]; PRKAA1 (BioGRID) [PMID 36736316]; PRKAA2 (BioGRID) [PMID 36736316]; PRKACA (IntAct) [PMID 28877994]; PRKAG1 (IntAct) [PMID 28877994]; PRKAR1A (BioGRID) [PMID 35831314]; PRKCZ (IntAct/BioGRID) [PMID 32707033]; PRKD2 (IntAct/BioGRID) [PMID 32707033]; PRKN (IntAct/BioGRID) [PMID 25959826, 35256949, 35509820]; PRMT1 (IntAct/BioGRID) [PMID 28877994, 34728620]; PRMT5 (IntAct) [PMID 28877994]; PRNP (IntAct/BioGRID) [PMID 29791485]; PROCR (IntAct) [PMID 28877994]; PRPSAP2 (IntAct) [PMID 28877994]; PRRC2C (BioGRID) [PMID 35831314]; PRSS8 (IntAct) [PMID 28877994]; PSMC3 (BioGRID) [PMID 35831314]; PSMC5 (IntAct) [PMID 28877994]; PSMC6 (IntAct/BioGRID) [PMID 28877994, 35831314]; PSMD11 (IntAct/BioGRID) [PMID 28877994, 35831314].
AHCY interacts with PSMD12 (BioGRID) [PMID 35831314]; PSMD13 (IntAct/BioGRID) [PMID 28877994, 35831314]; PSMD6 (IntAct) [PMID 28877994]; PSMD7 (IntAct) [PMID 28877994]; PSME1 (BioGRID) [PMID 35831314]; PTBP1 (IntAct) [PMID 28877994]; PTPN1 (BioGRID) [PMID 35831314]; PURA (IntAct) [PMID 28877994]; PXN (IntAct/BioGRID) [PMID 21988832]; PYGL (BioGRID) [PMID 22863883]; QARS1 (IntAct) [PMID 28877994]; QPRT (IntAct) [PMID 28877994]; RAE1 (IntAct) [PMID 28877994]; RAF1 (BioGRID) [PMID 36244648]; RAI14 (IntAct) [PMID 28877994]; RALBP1 (IntAct) [PMID 28877994]; RALY (IntAct) [PMID 28877994]; RARS1 (IntAct) [PMID 28877994]; RBBP5 (IntAct) [PMID 28877994]; RBM39 (BioGRID) [PMID 28302793]; RBM4 (IntAct) [PMID 28877994]; RBX1 (BioGRID) [PMID 35831314]; RCC2 (BioGRID) [PMID 24981860, 35831314]; RCN1 (IntAct) [PMID 28877994]; RDX (IntAct) [PMID 28877994].
AHCY interacts with RECQL4 (BioGRID) [PMID 29229926]; REPS1 (IntAct) [PMID 28877994]; RFC4 (IntAct) [PMID 28877994]; RIN3 (IntAct/BioGRID) [PMID 32552912]; RNH1 (IntAct) [PMID 28877994]; RP2 (IntAct) [PMID 28877994]; RPL4 (IntAct) [PMID 28877994]; RPL5 (IntAct) [PMID 28877994]; RPL6 (IntAct) [PMID 28877994]; RPLP0 (IntAct) [PMID 28877994]; RPN1 (IntAct) [PMID 28877994]; RPRD1B (IntAct) [PMID 28877994]; RPS27A (BioGRID) [PMID 35831314]; RPSA (IntAct) [PMID 28877994]; RRBP1 (IntAct) [PMID 28877994]; RRM1 (BioGRID) [PMID 35831314]; RSPRY1 (IntAct) [PMID 28877994]; RTF2 (IntAct) [PMID 28877994]; RUFY1 (BioGRID) [PMID 36282215]; RUVBL1 (BioGRID) [PMID 35831314]; SAFB (IntAct) [PMID 28877994]; SDC1 (BioGRID) [PMID 22939629]; SDC4 (IntAct) [PMID 28877994]; SEC13 (IntAct) [PMID 28877994]; SEC23A (IntAct) [PMID 28877994].
AHCY interacts with SEC23B (IntAct) [PMID 28877994]; SEC24C (IntAct) [PMID 28877994]; SEH1L (IntAct) [PMID 28877994]; SEMA7A (IntAct) [PMID 28877994]; SEPHS1 (IntAct) [PMID 28877994]; SEPTIN2 (IntAct) [PMID 28877994]; SEPTIN7 (IntAct) [PMID 28877994]; SEPTIN9 (BioGRID) [PMID 35831314]; SERPINB1 (IntAct) [PMID 28877994]; SERPINB6 (BioGRID) [PMID 22939629]; SERPINH1 (IntAct) [PMID 28877994]; SET (IntAct) [PMID 28877994]; SETD1A (IntAct) [PMID 28877994]; SF1 (IntAct) [PMID 28877994]; SF3A3 (BioGRID) [PMID 24981860]; SF3B2 (BioGRID) [PMID 35831314]; SFPQ (IntAct) [PMID 28877994]; SGF29 (IntAct) [PMID 28877994]; SGTA (IntAct) [PMID 28877994]; SH3GL1 (IntAct) [PMID 28877994]; SH3KBP1 (IntAct) [PMID 28877994]; SHKBP1 (IntAct) [PMID 28877994]; SHMT2 (BioGRID) [PMID 24981860]; SIPA1L3 (IntAct) [PMID 28877994]; SIRT1 (BioGRID) [PMID 22939629].
AHCY interacts with SLBP (IntAct) [PMID 28877994]; SLC2A1 (IntAct) [PMID 28877994]; SLC2A3 (IntAct) [PMID 28877994]; SLC3A2 (IntAct) [PMID 28877994]; SMAP2 (BioGRID) [PMID 29395067]; SMC4 (BioGRID) [PMID 35831314]; SMCHD1 (BioGRID) [PMID 24981860]; SMN1 (IntAct) [PMID 28877994]; SMN2 (IntAct) [PMID 28877994]; SMPDL3B (IntAct) [PMID 28877994]; SMTN (IntAct) [PMID 28877994]; SNRNP70 (IntAct) [PMID 28877994]; SNRPD2 (BioGRID) [PMID 35831314]; SNW1 (IntAct/BioGRID) [PMID 28877994, 35831314]; SNX9 (IntAct) [PMID 28877994]; SORBS1 (IntAct) [PMID 28877994]; SORBS2 (IntAct) [PMID 28877994]; SORBS3 (IntAct) [PMID 28877994]; SORD (IntAct) [PMID 28877994]; SOX2 (BioGRID) [PMID 34732716]; SPECC1 (IntAct) [PMID 28877994]; SPECC1L (IntAct) [PMID 28877994]; SPINT1 (IntAct) [PMID 28877994]; SPTAN1 (IntAct) [PMID 28877994]; SPTBN1 (IntAct) [PMID 28877994].
AHCY interacts with SQSTM1 (IntAct) [PMID 28877994]; SRC (IntAct) [PMID 28877994]; SRRM2 (IntAct) [PMID 28877994]; SRRT (IntAct) [PMID 28877994]; SSB (IntAct/BioGRID) [PMID 28877994, 35831314]; SSR1 (IntAct) [PMID 28877994]; STARD10 (IntAct) [PMID 28877994]; STAU1 (BioGRID) [PMID 30948266]; STOML2 (IntAct) [PMID 28877994]; STON2 (IntAct) [PMID 28877994]; STRAP (IntAct) [PMID 28877994]; STUB1 (IntAct) [PMID 28877994]; STX3 (IntAct) [PMID 28877994]; SUGP1 (IntAct) [PMID 28877994]; SUGT1 (IntAct) [PMID 28877994]; SYNCRIP (IntAct) [PMID 28877994]; SYNJ1 (IntAct) [PMID 28877994]; SYNPO (IntAct) [PMID 28877994]; TALDO1 (IntAct) [PMID 28877994]; TARDBP (IntAct) [PMID 28877994]; TBC1D2 (IntAct) [PMID 28877994]; TBC1D4 (IntAct) [PMID 28877994]; TBCB (BioGRID) [PMID 35831314]; TBCE (BioGRID) [PMID 22863883]; TBL1XR1 (IntAct) [PMID 28877994].
AHCY interacts with TBL2 (IntAct) [PMID 28877994]; TCEA1 (IntAct) [PMID 28877994]; TCEAL4 (BioGRID) [PMID 35831314]; TCOF1 (IntAct) [PMID 28877994]; TCP1 (BioGRID) [PMID 35831314]; TERF1 (IntAct/BioGRID) [PMID 21044950]; TFCP2 (BioGRID) [PMID 31501420]; TFG (IntAct) [PMID 28877994]; TFRC (IntAct) [PMID 28877994]; THG1L (IntAct) [PMID 28877994]; THOC6 (IntAct) [PMID 28877994]; TIMM50 (IntAct) [PMID 28877994]; TJP1 (IntAct) [PMID 28877994]; TJP2 (IntAct) [PMID 28877994]; TJP3 (IntAct) [PMID 28877994]; TLE3 (BioGRID) [PMID 26344197]; TMEM106B (BioGRID) [PMID 33545068]; TMEM43 (IntAct) [PMID 28877994]; TMOD1 (IntAct) [PMID 28877994]; TMOD3 (IntAct) [PMID 28877994]; TMPO (IntAct) [PMID 28877994]; TNKS1BP1 (IntAct) [PMID 28877994]; TNRC6A (IntAct) [PMID 28877994]; TNRC6B (IntAct) [PMID 28877994]; TOM1 (IntAct) [PMID 28877994].
AHCY interacts with TOMM40 (IntAct) [PMID 28877994]; TP53 (IntAct/BioGRID) [PMID 34591612]; TP73 (BioGRID) [PMID 20308539]; TPM1 (IntAct) [PMID 28877994]; TPR (BioGRID) [PMID 35831314]; TRAF2 (BioGRID) [PMID 35831314]; TRAF3IP1 (IntAct/BioGRID) [PMID 20391533]; TRAF6 (IntAct) [PMID 17353931]; TRIM28 (IntAct/BioGRID) [PMID 28877994, 29955894]; TRIM67 (BioGRID) [PMID 36215168]; TRIOBP (IntAct) [PMID 28877994]; TUBA1B (IntAct) [PMID 28877994]; TUFM (IntAct) [PMID 28877994]; TWF1 (IntAct) [PMID 28877994]; TWF2 (IntAct) [PMID 28877994]; TXLNA (BioGRID) [PMID 35831314]; UACA (IntAct) [PMID 28877994]; UBA1 (BioGRID) [PMID 35831314]; UBA3 (BioGRID) [PMID 22863883]; UBA52 (BioGRID) [PMID 35831314]; UBA6 (BioGRID) [PMID 35831314]; UBB (IntAct/BioGRID) [PMID 28877994, 35831314]; UBC (BioGRID) [PMID 35831314]; UBE2M (BioGRID) [PMID 28581483]; UBR7 (BioGRID) [PMID 35831314].
AHCY interacts with UBXN1 (IntAct) [PMID 28877994]; UFL1 (BioGRID) [PMID 32545848]; UNC45A (IntAct) [PMID 28877994]; UPF1 (BioGRID) [PMID 35831314]; USP5 (IntAct) [PMID 28877994]; USP7 (IntAct) [PMID 28877994]; VAT1 (BioGRID) [PMID 35831314]; VCL (IntAct) [PMID 28877994]; VCP (IntAct/BioGRID) [PMID 28877994, 35562734]; VIL1 (IntAct) [PMID 28877994]; VPS26A (IntAct) [PMID 28877994]; VPS37B (IntAct) [PMID 28877994]; VTA1 (IntAct) [PMID 28877994]; WDR1 (IntAct) [PMID 28877994]; WDR18 (IntAct) [PMID 28877994]; WDR5 (IntAct/BioGRID) [PMID 28877994, 35831314]; WDR77 (IntAct) [PMID 28877994]; WDR82 (IntAct) [PMID 28877994]; XIAP (BioGRID) [PMID 22939629]; XPO1 (BioGRID) [PMID 35831314]; XRCC1 (IntAct) [PMID 28877994]; XRCC5 (IntAct) [PMID 28877994]; XRCC6 (IntAct) [PMID 28877994]; XRN1 (IntAct) [PMID 28877994]; XRN2 (IntAct) [PMID 28877994].
AHCY interacts with YAP1 (IntAct/BioGRID) [PMID 28877994, 31501420]; YBX1 (IntAct) [PMID 28877994]; YES1 (IntAct) [PMID 28877994]; YWHAE (IntAct) [PMID 28877994]; YWHAQ (BioGRID) [PMID 15161933]; YWHAZ (IntAct) [PMID 15161933]; ZBED1 (IntAct) [PMID 28877994]; ZCCHC3 (IntAct) [PMID 28877994]; ZDHHC5 (IntAct) [PMID 31402609]; ZNF217 (BioGRID) [PMID 27684187]; ZNF703 (IntAct) [PMID 28877994]; ZRANB1 (BioGRID) [PMID 35944360].